Gene set: Hepatocellular carcinoma (fibrolamellar variant)
Species: Homo sapiens
Database: Enrichr library Rare Diseases AutoRIF ARCHS4 Predictions
Set type: genes associated with a disease
Resource: https://amp.pharm.mssm.edu/geneshot/

Genes (200):
SLC39A14, NOP9, MYBL2, HNRNPUL1, CCAR2, GATAD2A, MYBBP1A, SENP3, ATRN, LSR, LMNB2, VAV2, STIP1, DHX37, GLUD1, ILF3, MOGS, IPO4, CAPN1, TM9SF4, SNRNP200, SMARCD1, LONP1, APH1A, PRRC2A,
MCM2, GRN, TAOK2, PRPF8, HYOU1, ARHGEF16, NELFB, GPR107, TMED9, ATXN2L, NCAPD2, SLC4A2, USP5, SND1, PSMD3, ADIPOR2, EIF4G1, F11R, PTPA, ALDH18A1, ZDHHC5, FGFR4, SCRIB, CERS2, IARS2,
HNRNPL, SEC16A, PDIA3, SEPTIN9, DHCR7, CORO1B, ICMT, U2AF2, ATP1A1, GAA, NUP205, EIF4H, RAD23B, HCFC1, VCP, SRC, EIF3C, DSG2, ISY1-RAB43, ACIN1, LAMP1, SMG5, CYFIP1, ERF, RPN1,
CTNNA1, DDB1, FUS, KIAA2013, NUCB1, CALR, PDIA6, PLCB3, PIEZO1, RRBP1, PPIF, CCDC47, DLST, GANAB, AP3D1, LRRC59, INPPL1, RAB5C, FABP1, SUPT6H, CAPNS1, ABCC1, P4HB, LMNB1, TPD52L2,
FOXM1, KDM5C, EEF2, PDIA4, BAG6, DDX54, HDGF, RCC2, RAB1B, CENPB, KHNYN, SLC1A5, NACC1, INCENP, TRIM28, WDR1, BSG, CTNND1, SLC39A7, WDR5, TJP2, FBXL19, IRAK1, UBA1, CNOT1,
NAGLU, CARM1, SZRD1, DAG1, GTF3C1, EIF3B, TM9SF3, CANT1, HNRNPAB, MLEC, RAB35, HIRA, CHTF8, ST14, SMARCD2, PLXNB2, SURF4, ACTN4, KDELR1, SSRP1, UPF1, NOMO1, SMPD4, VARS1, SPINDOC,
KHSRP, AKT1, NOMO2, SPR, AKT1S1, LRP5, CLUH, INTS1, LRPPRC, ANKRD52, PCK2, HDLBP, SDF4, FLII, SEC61A1, TAF15, AP1B1, FKBP4, BLTP2, KIFC1, SRRT, TKT, MGAT4B, TRAF7, PTBP1,
NFE2L1, PRPF19, PES1, ETF1, ACLY, E2F1, LARP1, GSR, PKM, GCN1, BAX, TMEM214, SEPHS2, SLC39A1, FAM120A, AHCY, NCLN, NECTIN2, RPN2, JPT2, MAZ, LASP1, RAVER1, PRKCSH, CHMP4B
